Curated Gene Ontology annotations of one organism
Evidence codes: ISS sequence or structural similarity

NADH dehydrogenase (ubiquinone) activity (molecular function, GO:0008137)
- MT-ND4L (NADH-ubiquinone oxidoreductase chain 4L): enables, ISS

mitochondrial inner membrane (cellular component, GO:0005743)
- MT-CYB (Cytochrome b): located in, ISS
- MT-ND4L: located in, ISS

respiratory chain complex I (cellular component, GO:0045271)
- MT-ND4L: part of, ISS

Organism: Distoechurus pennatus
